GO term: chromosome, centromeric core domain
Species: Saccharomyces cerevisiae S288C
Database: Gene Ontology annotations
Description: The innermost portion of the centromeric region of a chromosome, encompassing the core region of a chromosome centromere and the proteins that bind to it.
Identifier: GO:0034506
Synonyms: chromosome, centromeric core region
Parent terms: is a chromosomal region; part of chromosome, centromeric region
Child terms with annotated genes: CENP-A containing chromatin (4)
Aspect: cellular component
Evidence codes: IBA biological aspect of ancestor

Genes annotated directly (1):
- CSM1 (Csm1p): is active in, IBA

Further genes annotated to more specific terms (4):
HHT1, NUR1, CSE4, HHT2
